Organism: Homo sapiens
Source: miEAA, miRTarBase mature

microRNAs (1):
hsa-miR-335-5p

microRNA set: SIGLEC16
